Organism: Candidozyma auris
Source: Gene Ontology annotations
Aspect: molecular function
Evidence codes: IEA electronic annotation

Genes annotated directly (2):
- CJI97_005307: enables, IEA
- CJI97_003863: enables, IEA

GO term: glycine hydroxymethyltransferase activity
Catalysis of the reaction: (6R)-5,10-methylene-5,6,7,8-tetrahydrofolate + glycine + H2O = (6S)-5,6,7,8-tetrahydrofolate + L-serine.
Identifier: GO:0004372
Parent terms: is a hydroxymethyl-, formyl- and related transferase activity
